Malignant glioma
Homo sapiens, Enrichr library Jensen DISEASES

Set type: genes associated with a disease
Resource: http://diseases.jensenlab.org/

Genes (11):
SMYD3 EGFR SLC8A1 CDKN2B PTGER4 RTEL1-TNFRSF6B PHLDB1 MTAP CHST9 TERT SHANK2
